# homologous chromosome segregation

Organism: Sus scrofa
Source: Gene Ontology annotations
Aspect: biological process
Evidence codes: IBA biological aspect of ancestor

The cell cycle process in which replicated homologous chromosomes are organized and then physically separated and apportioned to two sets during the first division of the meiotic cell cycle. Each replicated chromosome, composed of two sister chromatids, aligns at the cell equator, paired with its homologous partner; this pairing off, referred to as synapsis, permits genetic recombination. One homolog (both sister chromatids) of each morphologic type goes into each of the resulting chromosome sets.

Genes annotated directly: involved in, IBA (4):
MEIKIN PTTG1 SGO1 SGO2

Further genes annotated to more specific terms (31):
A0A5G2R093, BAG6, C1H14orf39, C1orf146, DMC1, F1RX69, FANCD2, FBXO47, HORMAD1, HORMAD2, IHO1, KASH5, MAJIN, MEI4, MEIOB, MEIOC, MND1, PSMC3IP, SHOC1, SPATA22, SUN1, SYCE1, SYCE1L, SYCE2, SYCE3,
SYCP1, TERB1, TERB2, TEX11, TEX12, TRIP13

Identifier: GO:0045143
Synonyms: meiosis I, chromosome segregation
Parent terms: is a meiotic chromosome segregation; part of meiosis I
Child terms with annotated genes: homologous chromosome pairing at meiosis (30); chromosome localization to nuclear envelope involved in homologous chromosome segregation (6)
